Organism: Homo sapiens
Source: Enrichr library Rummagene transcription factors
Set type: gene sets mined from supplementary tables of open-access papers
Resource: https://rummagene.com/

Genes (16):
BCL2L1, CDK6, CXCR4, DPP4, ETV6, FAS, FLT3, IKZF1, ITGA4, LMO2, PLCG2, PTEN, RARA, RRM2, RUNX1, SRC

Gene list: PMC3060339-emmm0003-0089-SD1.pdf-51-BCL6 BCL6
Study: PMC3060339
